# MicroRNAs in cardiomyocyte hypertrophy

Organism: Homo sapiens
Source: miEAA, miRPathDB WikiPathways mature

microRNAs (92):
hsa-miR-132-3p, hsa-miR-6764-3p, hsa-miR-155-5p, hsa-miR-483-3p, hsa-miR-139-5p, hsa-miR-184, hsa-miR-542-3p, hsa-miR-492, hsa-miR-1203, hsa-miR-2117, hsa-miR-7-5p, hsa-miR-144-5p, hsa-miR-744-5p, hsa-miR-448, hsa-miR-150-3p, hsa-miR-28-5p, hsa-miR-196b-5p, hsa-miR-34a-5p, hsa-miR-574-3p, hsa-miR-371b-3p, hsa-miR-1284, hsa-miR-490-5p, hsa-miR-550a-3p, hsa-miR-4789-5p, hsa-miR-346,
hsa-miR-451a, hsa-miR-6074, hsa-miR-494-3p, hsa-miR-181c-3p, hsa-miR-185-5p, hsa-miR-497-5p, hsa-miR-488-5p, hsa-miR-200b-3p, hsa-miR-223-3p, hsa-miR-4456, hsa-miR-29b-3p, hsa-miR-146b-5p, hsa-miR-7158-5p, hsa-miR-29a-5p, hsa-miR-5002-3p, hsa-miR-125b-1-3p, hsa-miR-6853-5p, hsa-miR-224-5p, hsa-miR-4720-3p, hsa-miR-133b, hsa-miR-199a-5p, hsa-miR-101-3p, hsa-miR-203a-3p, hsa-miR-125a-5p, hsa-miR-624-5p,
hsa-miR-6789-3p, hsa-miR-30c-5p, hsa-miR-1246, hsa-miR-1910-5p, hsa-miR-6824-3p, hsa-miR-6503-5p, hsa-miR-668-3p, hsa-miR-214-3p, hsa-miR-4711-3p, hsa-miR-199a-3p, hsa-miR-6762-3p, hsa-miR-3191-5p, hsa-miR-143-3p, hsa-miR-125b-5p, hsa-miR-200c-3p, hsa-miR-885-5p, hsa-miR-4527, hsa-miR-2054, hsa-miR-124-3p, hsa-miR-138-5p, hsa-miR-140-5p, hsa-miR-181a-2-3p, hsa-miR-4643, hsa-miR-126-3p, hsa-miR-422a,
hsa-miR-708-5p, hsa-miR-145-5p, hsa-miR-19a-3p, hsa-miR-206, hsa-miR-378a-3p, hsa-miR-487a-3p, hsa-miR-21-5p, hsa-miR-142-5p, hsa-miR-127-3p, hsa-miR-4261, hsa-miR-146a-5p, hsa-miR-7855-5p, hsa-miR-675-5p, hsa-miR-4641, hsa-miR-9-3p, hsa-miR-625-3p, hsa-miR-30a-5p
